Relations of Homo sapiens DNAJC5G in MSigDB transcription factor motif sets, through Pathway Commons

DNAJC5G has its expression controlled by E2F1; E2F4; RB1; STAT1; TFDP1; TFDP2.